ZNF792
Homo sapiens, miEAA, NPInter mature

microRNAs (13):
- hsa-miR-125a-3p
- hsa-miR-125b-1-3p
- hsa-miR-147a
- hsa-miR-204-5p
- hsa-miR-211-5p
- hsa-miR-346
- hsa-miR-4297
- hsa-miR-4302
- hsa-miR-4319
- hsa-miR-549a-3p
- hsa-miR-558
- hsa-miR-628-3p
- hsa-miR-877-3p
